Pathway: Malate-Aspartate Shuttle
Species: Rattus norvegicus
Database: PathWhiz, Enrichment Map gene sets
Identifier: PW000030
Note: members projected from human orthologs

Genes (3):
Got2, Mdh2, Slc25a11
